Ganglioside GT1b (d18:0/12:0)
Homo sapiens, Harmonizome dataset HMDB Metabolites of Enzymes

Link: http://www.hmdb.ca/metabolites/HMDB11962
Set type: metabolite
Association: protein-metabolite associations by manual literature curation
Measurement: association by literature curation

Genes (39):
- B3GALT5 (beta-1,3-galactosyltransferase 5)
- B3GNT5 (UDP-GlcNAc:betaGal beta-1,3-N-acetylglucosaminyltransferase 5)
- CD1A (CD1a molecule)
- CD1B (CD1b molecule)
- CD1C (CD1c molecule)
- CD1D (CD1d molecule)
- CD1E (CD1e molecule)
- CPTP (ceramide-1-phosphate transfer protein)
- GBA2 (glucosylceramidase beta 2)
- GBGT1 (globoside alpha-1,3-N-acetylgalactosaminyltransferase 1 (FORS blood group))
- GLTP (glycolipid transfer protein)
- GLTPD2 (glycolipid transfer protein domain containing 2)
- GM2A (ganglioside GM2 activator)
- GPAA1 (glycosylphosphatidylinositol anchor attachment 1)
- LBP (lipopolysaccharide binding protein)
- NPC2 (NPC intracellular cholesterol transporter 2)
- PIGA (phosphatidylinositol glycan anchor biosynthesis class A)
- PIGB (phosphatidylinositol glycan anchor biosynthesis class B)
- PIGC (phosphatidylinositol glycan anchor biosynthesis class C)
- PIGF (phosphatidylinositol glycan anchor biosynthesis class F)
- PIGG (phosphatidylinositol glycan anchor biosynthesis class G (EMM blood group))
- PIGH (phosphatidylinositol glycan anchor biosynthesis class H)
- PIGK (phosphatidylinositol glycan anchor biosynthesis class K)
- PIGL (phosphatidylinositol glycan anchor biosynthesis class L)
- PIGM (phosphatidylinositol glycan anchor biosynthesis class M)
- PIGN (phosphatidylinositol glycan anchor biosynthesis class N)
- PIGO (phosphatidylinositol glycan anchor biosynthesis class O)
- PIGP (phosphatidylinositol glycan anchor biosynthesis class P)
- PIGQ (phosphatidylinositol glycan anchor biosynthesis class Q)
- PIGS (phosphatidylinositol glycan anchor biosynthesis class S)
- PIGT (phosphatidylinositol glycan anchor biosynthesis class T)
- PIGU (phosphatidylinositol glycan anchor biosynthesis class U)
- PIGV (phosphatidylinositol glycan anchor biosynthesis class V)
- PIGW (phosphatidylinositol glycan anchor biosynthesis class W)
- PIGX (phosphatidylinositol glycan anchor biosynthesis class X)
- PIGY (phosphatidylinositol glycan anchor biosynthesis class Y)
- PIGZ (phosphatidylinositol glycan anchor biosynthesis class Z (Gwada blood group))
- PLEKHA8 (pleckstrin homology domain containing A8)
- PLEKHA8P1 (pleckstrin homology domain containing A8 pseudogene 1)
